Signaling by CSF3 (G-CSF)
Homo sapiens, Harmonizome dataset Reactome Pathways 2024

Link: https://reactome.org/PathwayBrowser/#/R-HSA-9674555
Set type: pathway
Association: protein-pathway associations from curated pathways
Measurement: association by literature curation

Genes (30):
- KRAS (KRas proto-oncogene, GTPase)
- SOCS1 (suppressor of cytokine signaling 1)
- LYN (LYN proto-oncogene, Src family tyrosine kinase)
- UBA52 (ubiquitin A-52 residue ribosomal protein fusion product 1)
- SHC1 (SHC adaptor protein 1)
- JAK1 (Janus kinase 1)
- CSF3R (colony stimulating factor 3 receptor)
- CUL5 (cullin 5)
- GRB2 (growth factor receptor bound protein 2)
- ELOC (elongin C)
- STAT5B (signal transducer and activator of transcription 5B)
- STAT5A (signal transducer and activator of transcription 5A)
- RNF7 (ring finger protein 7)
- UBB (ubiquitin B)
- SOCS3 (suppressor of cytokine signaling 3)
- ELOB (elongin B)
- GAB2 (GRB2 associated binding protein 2)
- UBE2D2 (ubiquitin conjugating enzyme E2 D2)
- STAT3 (signal transducer and activator of transcription 3)
- UBE2D1 (ubiquitin conjugating enzyme E2 D1)
- PTPN11 (protein tyrosine phosphatase non-receptor type 11)
- JAK2 (Janus kinase 2)
- HCK (HCK proto-oncogene, Src family tyrosine kinase)
- CSF3 (colony stimulating factor 3)
- RPS27A (ribosomal protein S27a)
- UBC (ubiquitin C)
- TYK2 (tyrosine kinase 2)
- SYK (spleen associated tyrosine kinase)
- UBE2D3 (ubiquitin conjugating enzyme E2 D3)
- STAT1 (signal transducer and activator of transcription 1)
